GO term: meiotic spindle organization
Species: Sus scrofa
Database: Gene Ontology annotations
Description: A process that is carried out at the cellular level which results in the assembly, arrangement of constituent parts, or disassembly of the microtubule spindle during a meiotic cell cycle.
Identifier: GO:0000212
Synonyms: meiotic spindle organisation; spindle organization during meiosis
Parent terms: is a spindle organization; is a meiotic cell cycle process
Child terms with annotated genes: meiotic spindle assembly (7)
Aspect: biological process
Evidence codes: IBA biological aspect of ancestor; IEA electronic annotation; IMP mutant phenotype; ISS sequence or structural similarity

Genes annotated directly (5):
- AURKA (aurora kinase A): involved in, IEA
- KATNAL2 (katanin catalytic subunit A1 like 2): involved in, IBA
- MOS (MOS proto-oncogene, serine/threonine kinase): involved in, ISS (happens during female meiosis II); IEA
- RHOA (ras homolog family member A): involved in, IMP (occurs in oocyte) PMID:25485583
- TUBG2 (tubulin gamma 2): involved in, IBA; IEA

Further genes annotated to more specific terms (7):
- SKA2 (spindle and kinetochore associated complex subunit 2)
- DCAF13 (DDB1 and CUL4 associated factor 13)
- SKA1 (spindle and kinetochore associated complex subunit 1)
- SKA3 (spindle and kinetochore associated complex subunit 3)
- MASTL (microtubule associated serine/threonine kinase like)
- GOLGA2 (golgin A2)
- NDC80 (NDC80 kinetochore complex component)
